microRNA set: hyaluronan metabolic process
Species: Homo sapiens
Database: miEAA, miRPathDB GO Biological process mature

microRNAs (11):
hsa-miR-144-3p hsa-miR-16-5p hsa-miR-184 hsa-miR-185-5p hsa-miR-188-5p hsa-miR-199a-3p hsa-miR-199a-5p hsa-miR-26b-5p hsa-miR-422a hsa-miR-495-3p hsa-miR-574-3p
